Tacaribe virus strain Franze-Fernandez: curated Gene Ontology annotations
Source: UniProt-GOA
Evidence codes: ISS sequence or structural similarity

RNA-templated viral transcription (biological process, GO:0039696)
- L (RNA-directed RNA polymerase L): involved in, ISS
- N (Nucleoprotein): involved in, ISS

negative stranded viral RNA replication (biological process, GO:0039689)
- L: involved in, ISS
- N: involved in, ISS
